# positive regulation of transforming growth factor beta2 production (GO:0032915)

Organism: Homo sapiens
Source: miEAA, GO Annotations indirect mature

microRNAs (108):
hsa-miR-1197, hsa-miR-1237-3p, hsa-miR-124-3p, hsa-miR-1247-3p, hsa-miR-1253, hsa-miR-1264, hsa-miR-1277-5p, hsa-miR-1281, hsa-miR-1297, hsa-miR-1304-3p, hsa-miR-1343-3p, hsa-miR-139-3p, hsa-miR-190a-3p, hsa-miR-1976, hsa-miR-203a-3p, hsa-miR-204-5p, hsa-miR-211-5p, hsa-miR-223-5p, hsa-miR-23a-5p, hsa-miR-23b-5p, hsa-miR-25-3p, hsa-miR-26a-5p, hsa-miR-26b-5p, hsa-miR-29a-5p, hsa-miR-302f,
hsa-miR-3140-3p, hsa-miR-3153, hsa-miR-3192-3p, hsa-miR-32-5p, hsa-miR-34a-3p, hsa-miR-34c-3p, hsa-miR-3616-5p, hsa-miR-363-3p, hsa-miR-367-3p, hsa-miR-3689d, hsa-miR-377-5p, hsa-miR-3920, hsa-miR-4279, hsa-miR-431-5p, hsa-miR-4465, hsa-miR-4485-5p, hsa-miR-450b-3p, hsa-miR-4521, hsa-miR-455-3p, hsa-miR-4695-3p, hsa-miR-4713-3p, hsa-miR-4722-3p, hsa-miR-4755-5p, hsa-miR-4762-3p, hsa-miR-4772-3p,
hsa-miR-499a-3p, hsa-miR-499b-3p, hsa-miR-5006-3p, hsa-miR-5011-5p, hsa-miR-510-3p, hsa-miR-511-3p, hsa-miR-548az-5p, hsa-miR-548l, hsa-miR-548n, hsa-miR-548t-5p, hsa-miR-5584-5p, hsa-miR-5585-3p, hsa-miR-5692a, hsa-miR-573, hsa-miR-574-5p, hsa-miR-580-3p, hsa-miR-6086, hsa-miR-6134, hsa-miR-619-5p, hsa-miR-623, hsa-miR-638, hsa-miR-6506-5p, hsa-miR-6513-3p, hsa-miR-656-3p, hsa-miR-660-3p,
hsa-miR-6727-3p, hsa-miR-6733-5p, hsa-miR-6736-3p, hsa-miR-6739-5p, hsa-miR-6742-3p, hsa-miR-6747-3p, hsa-miR-6750-5p, hsa-miR-6770-5p, hsa-miR-6783-3p, hsa-miR-6787-3p, hsa-miR-6791-3p, hsa-miR-6802-3p, hsa-miR-6816-3p, hsa-miR-6822-5p, hsa-miR-6829-3p, hsa-miR-6832-3p, hsa-miR-6851-5p, hsa-miR-6852-5p, hsa-miR-6867-5p, hsa-miR-6880-5p, hsa-miR-6890-3p, hsa-miR-765, hsa-miR-766-5p, hsa-miR-769-3p, hsa-miR-7847-3p,
hsa-miR-8055, hsa-miR-8062, hsa-miR-8080, hsa-miR-8485, hsa-miR-885-3p, hsa-miR-92a-3p, hsa-miR-92b-3p, hsa-miR-9500
